Organism: Canis lupus familiaris
Source: Gene Ontology annotations
Aspect: biological process
Evidence codes: IBA biological aspect of ancestor; IEA electronic annotation; ISS sequence or structural similarity; NAS non-traceable author statement

Genes annotated directly (3):
- COL1A1 (collagen type I alpha 1 chain): involved in, NAS PMID:29853175; IBA; IEA
- COL1A2 (collagen type I alpha 2 chain): involved in, NAS PMID:29853175; IBA
- OPTC (opticin): involved in, IBA; IEA; ISS

Genes annotated directly: involved in, IEA (13):
SERPINH1, COMP, TGFB2, ADAMTS14, PXDN, ADAMTS7, LOXL2, SERPINF2, GREM1, DDR2, ADAMTS12, LOXL3, ADAMTS19

Genes annotated directly: involved in, IBA (7):
- COL28A1 (collagen type XXVIII alpha 1 chain)
- COL5A1 (collagen type V alpha 1 chain)
- COL5A2 (collagen type V alpha 2 chain)
- COL5A3 (collagen type V alpha 3 chain)
- P4HA1 (prolyl 4-hydroxylase subunit alpha 1)
- PLOD2 (procollagen-lysine,2-oxoglutarate 5-dioxygenase 2)
- SCARA3 (scavenger receptor class A member 3)

Genes annotated directly: involved in, IBA; IEA (7):
COL3A1, CRTAP, DPT, LOX, LOXL1, LOXL4, P3H4

Complexes and other annotated entities (5):
- Collagen type I trimer: involved in, NAS PMID:29853175
- Collagen type III trimer: involved in, NAS PMID:29853175
- Collagen type V trimer variant 1: involved in, NAS PMID:29853175
- Collagen type V trimer variant 2: involved in, NAS PMID:29853175
- Collagen type V trimer variant 3: involved in, NAS PMID:29853175

GO term: collagen fibril organization
Any process that determines the size and arrangement of collagen fibrils within an extracellular matrix.
Identifier: GO:0030199
Synonyms: collagen fibril organisation; fibrillar collagen organization
Parent terms: is a extracellular matrix organization
